epithelioid sarcoma
Rattus norvegicus, Alliance of Genome Resources disease annotations

A connective tissue cancer that is characterized by the presence of epithelioid cells forming nodular patterns and has material basis in mesenchymal tissue.

Identifier: DOID:6193
Synonyms: epithelioid cell sarcoma; epithelioid sarcomas
Parent terms: is a sarcoma; is a connective tissue cancer; is a mesenchymal cell neoplasm
Evidence codes: IEA electronic annotation

Associated genes (1):
- Smarcb1 (SWI/SNF related BAF chromatin remodeling complex subunit B1): marker via orthology, IEA based on SMARCB1 (Hsa)
